Set: PMC5819162-12864 2018 4533 MOESM10 ESM.xlsx-HER2-Negative Genes ERBB2
Species: Homo sapiens
Database: Enrichr library Rummagene kinases
Study: PMC5819162
Set type: gene sets mined from supplementary tables of open-access papers
Resource: https://rummagene.com/

Genes (65):
- ABHD10 (abhydrolase domain containing 10, depalmitoylase)
- ADGRA3 (adhesion G protein-coupled receptor A3)
- AGO2 (argonaute RISC catalytic component 2)
- ANAPC4 (anaphase promoting complex subunit 4)
- ANKH (ANKH inorganic pyrophosphate transport regulator)
- ARL13B (ARF like GTPase 13B)
- ARMCX5-GPRASP2 (ARMCX5-GPRASP2 readthrough)
- ASIC4 (acid sensing ion channel subunit family member 4)
- BAHCC1 (BAH domain and coiled-coil containing 1)
- CHDH (choline dehydrogenase)
- CHRAC1 (chromatin accessibility complex subunit 1)
- CIBAR1 (CBY1 interacting BAR domain containing 1)
- CPLANE1 (ciliogenesis and planar polarity effector complex subunit 1)
- CPQ (carboxypeptidase Q)
- DHFR (dihydrofolate reductase)
- DHFR2 (dihydrofolate reductase 2)
- DHX15 (DEAH-box helicase 15)
- DNAJC13 (DnaJ heat shock protein family (Hsp40) member C13)
- DZIP3 (DAZ interacting zinc finger protein 3)
- GEM (GTP binding protein overexpressed in skeletal muscle)
- GPRASP2 (G protein-coupled receptor associated sorting protein 2)
- HTRA1 (HtrA serine peptidase 1)
- IFT57 (intraflagellar transport 57)
- IL17RB (interleukin 17 receptor B)
- IL27RA (interleukin 27 receptor subunit alpha)
- INSYN2A (inhibitory synaptic factor 2A)
- KIF27 (kinesin family member 27)
- MARVELD1 (MARVEL domain containing 1)
- NFATC1 (nuclear factor of activated T cells 1)
- NPHP3 (nephrocystin 3)
- NSUN3 (NOP2/Sun RNA methyltransferase 3)
- NXPH3 (neurexophilin 3)
- OTULIN (OTU deubiquitinase with linear linkage specificity)
- PCOLCE2 (procollagen C-endopeptidase enhancer 2)
- PGM2 (phosphoglucomutase 2)
- PI4K2B (phosphatidylinositol 4-kinase type 2 beta)
- POGLUT1 (protein O-glucosyltransferase 1)
- PRDX2 (peroxiredoxin 2)
- PROS1 (protein S)
- RASSF8 (Ras association domain family member 8)
- RELL1 (RELT like 1)
- SDC2 (syndecan 2)
- SEPSECS (Sep (O-phosphoserine) tRNA:Sec (selenocysteine) tRNA synthase)
- SLURP1 (secreted LY6/PLAUR domain containing 1)
- SMIM20 (small integral membrane protein 20)
- SNX25 (sorting nexin 25)
- STIM2 (stromal interaction molecule 2)
- TMEM35B (transmembrane protein 35B)
- TP73 (tumor protein p73)
- TRAPPC9 (trafficking protein particle complex subunit 9)
- ZCCHC4 (zinc finger CCHC-type containing 4)
- ZFAT (zinc finger and AT-hook domain containing)
- ZNF117 (zinc finger protein 117)
- ZNF239 (zinc finger protein 239)
- ZNF490 (zinc finger protein 490)
- ZNF516 (zinc finger protein 516)
- ZNF595 (zinc finger protein 595)
- ZNF605 (zinc finger protein 605)
- ZNF708 (zinc finger protein 708)
- ZNF716 (zinc finger protein 716)
- ZNF718 (zinc finger protein 718)
- ZNF726 (zinc finger protein 726)
- ZNF728 (zinc finger protein 728)
- ZNF732 (zinc finger protein 732)
- ZNF90 (zinc finger protein 90)
